lethal congenital contracture syndrome 3
Homo sapiens, GenCC gene-disease validity submissions

Identifier: MONDO:0012656

Genes (2):
- PIP5K1C (phosphatidylinositol-4-phosphate 5-kinase type 1 gamma): strong (autosomal recessive, Labcorp Genetics (formerly Invitae)) PMID:17701898; supportive (autosomal recessive, Orphanet) PMID:17701898; limited (autosomal recessive, G2P); strong (autosomal recessive, PanelApp Australia) PMID:17701898 PMID:37451268
- MYBPC1 (myosin binding protein C1): supportive (autosomal recessive, Orphanet) PMID:22610851
